Gene set: bile acid metabolic process
Species: Homo sapiens
Database: Harmonizome dataset GO Biological Process Annotations 2025
Description: The chemical reactions and pathways involving bile acids, any of a group of steroid carboxylic acids occurring in bile, where they are present as the sodium salts of their amides with glycine or taurine. (Gene Ontology, GO_0008206)
Link: http://amigo.geneontology.org/amigo/term/GO:0008206
Set type: biological process
Association: gene-biological process associations from curated gene annotations
Measurement: association by literature curation

Genes (33):
OSBPL1A, CYP46A1, BAAT, ABCB11, OSBP, UGT2A1, OSBPL7, SLC27A5, ACOT8, OSBPL9, CYP39A1, HSD17B10, ACAA1, NPC1, AMACR, AKR1C4, CYP7A1, AKR1C1, NR5A2, OSBPL3, GBA2, SLC27A2, SYCP2, UGT2A2, OSBPL6,
ABCD3, OSBPL2, HSD3B7, AKR1D1, CYP8B1, CYP7B1, ACOX2, CYP27A1
